Organism: Drosophila melanogaster
Source: FlyBase signaling pathways

Core components (6):
- cGlr1 (cGAS-like receptor 1)
- cGlr2 (cGAS-like receptor 2)
- IKKbeta (I-kappaB kinase beta)
- IKKepsilon (I-kappaB kinase epsilon)
- Rel (Relish)
- Sting (sting)

Positive regulators (1):
- CNT2 (Concentrative nucleoside transporter 2)

Pathway: Cgas-sting signaling pathway (CGAS-STING)
Identifier: FBgg0001792
Child terms with annotated genes: Cgas-sting signaling pathway core components (CGAS-STING-C) (6); Positive regulators of cgas-sting signaling pathway (CGAS-STING-P) (1)
